Organism: Mus musculus
Source: miEAA, miRBase Seed family mature

microRNAs (1):
mmu-miR-143-3p

microRNA set: GAGAUGA
